GO term: morphogenesis of a branching epithelium
Species: Bos taurus
Database: Gene Ontology annotations
Description: The process in which the anatomical structures of a branched epithelium are generated and organized.
Identifier: GO:0061138
Parent terms: is a morphogenesis of a branching structure; is a morphogenesis of an epithelium
Child terms with annotated genes: branching morphogenesis of an epithelial tube (27); branching involved in prostate gland morphogenesis (1); dichotomous subdivision of an epithelial terminal unit (1); branch elongation of an epithelium (1)
Aspect: biological process
Evidence codes: IEA electronic annotation

Genes annotated directly (1):
- BTBD7 (BTB domain containing 7): involved in, IEA

Further genes annotated to more specific terms (27):
BMP4, CITED1, CTSH, EDNRA, ENG, FGF1, FGF10, FGF2, GDF2, HOXA11, HS3ST3A1, HS3ST3B1, MET, MKS1, MMP14, NKX3-1, NRARP, PAK1, PAX2, PKD1, RASIP1, SEMA3E, TBX2, TCF21, TIE1,
TMEM59L, WT1
